Set: MP:0002085 abnormal embryonic tissue morphology
Species: Mus musculus
Database: Enrichr library MGI Mammalian Phenotype 2017
Set type: genes associated with a phenotype

Genes (149):
- Adam17 (a disintegrin and metallopeptidase domain 17)
- Adnp (activity-dependent neuroprotective protein)
- Ago2 (argonaute RISC catalytic subunit 2)
- AKAP17BP
- Aldh1a2 (aldehyde dehydrogenase family 1, subfamily A2)
- Amn (amnionless)
- Apaf1 (apoptotic peptidase activating factor 1)
- Apc (APC, WNT signaling pathway regulator)
- Por (cytochrome p450 oxidoreductase)
- Atp6v0c (ATPase, H+ transporting, lysosomal V0 subunit C)
- Aurkb (aurora kinase B)
- Axin1 (axin 1)
- Bard1 (BRCA1 associated RING domain 1)
- Birc5 (baculoviral IAP repeat-containing 5)
- Bmp1 (bone morphogenetic protein 1)
- Bmp5 (bone morphogenetic protein 5)
- Bmpr1a (bone morphogenetic protein receptor, type 1A)
- Brca1 (breast cancer 1, early onset)
- Brca2 (breast cancer 2, early onset)
- Cacna1c (calcium channel, voltage-dependent, L type, alpha 1C subunit)
- Cdh1 (cadherin 1)
- Cenpa (centromere protein A)
- Chrd (chordin)
- Chuk (conserved helix-loop-helix ubiquitous kinase)
- Cox17 (cytochrome c oxidase assembly protein 17, copper chaperone)
- Crb2 (crumbs family member 2)
- Cripto (cripto, EGF-CFC family member)
- Cse1l (chromosome segregation 1 like)
- Ctdnep1 (CTD nuclear envelope phosphatase 1)
- Ctnna1 (catenin alpha 1)
- Cubn (cubilin)
- Cyp26b1 (cytochrome P450, family 26, subfamily b, polypeptide 1)
- Dact1 (dishevelled-binding antagonist of beta-catenin 1)
- Dad1 (defender against cell death 1)
- Daxx (Fas death domain-associated protein)
- Ddx11 (DEAD/H box helicase 11)
- Drgx (dorsal root ganglia homeobox)
- Dsp (desmoplakin)
- Elp1 (elongator complex protein 1)
- Epb41l5 (erythrocyte membrane protein band 4.1 like 5)
- Etv2 (ets variant 2)
- Evx1 (even-skipped homeobox 1)
- Ext1 (exostosin glycosyltransferase 1)
- Ezh2 (enhancer of zeste 2 polycomb repressive complex 2 subunit)
- F3 (coagulation factor III, tissue factor)
- Fbxw7as1 (F-box and WD-40 domain protein 7 antisense transcript 1)
- Fgf10 (fibroblast growth factor 10)
- Fgfr1 (fibroblast growth factor receptor 1)
- Fkbp10 (FK506 binding protein 10)
- Flrt3 (fibronectin leucine rich transmembrane protein 3)
- Fn1 (fibronectin 1)
- Foxa2 (forkhead box A2)
- Foxf1 (forkhead box F1)
- Foxn1 (forkhead box N1)
- G6pdx (glucose-6-phosphate dehydrogenase X-linked)
- Gli3 (GLI-Kruppel family member GLI3)
- Gpi1 (glucose-6-phosphate isomerase 1)
- Gpx4 (glutathione peroxidase 4)
- Has2 (hyaluronan synthase 2)
- Hectd1 (HECT domain E3 ubiquitin protein ligase 1)
- Hgs (HGF-regulated tyrosine kinase substrate)
- Hira (histone cell cycle regulator)
- Hnf1b (HNF1 homeobox B)
- Hnf4a (hepatic nuclear factor 4, alpha)
- Hoxd13 (homeobox D13)
- Htt (huntingtin)
- Incenp (inner centromere protein)
- Itga5 (integrin alpha 5 (fibronectin receptor alpha))
- Kdr (kinase insert domain protein receptor)
- Klf2 (Kruppel-like transcription factor 2 (lung))
- Mad2l1 (MAD2 mitotic arrest deficient-like 1)
- Max (Max protein)
- Mdm2 (MDM2 proto-oncogene)
- Men1 (multiple endocrine neoplasia 1)
- Mixl1 (Mix paired-like homeobox)
- Mnat1 (menage a trois 1)
- Msx1 (msh homeobox 1)
- Mtor (mechanistic target of rapamycin kinase)
- Nf2 (neurofibromin 2)
- Nkx2-5 (NK2 homeobox 5)
- Nodal (nodal growth differentiation factor)
- Notch1 (notch 1)
- Npm2 (nucleophosmin/nucleoplasmin 2)
- Nr4a3 (nuclear receptor subfamily 4, group A, member 3)
- Nr6a1 (nuclear receptor subfamily 6, group A, member 1)
- Numb (NUMB endocytic adaptor protein)
- Nusap1 (nucleolar and spindle associated protein 1)
- Otx2 (orthodenticle homeobox 2)
- Ovol2 (ovo like zinc finger 2)
- Palb2 (partner and localizer of BRCA2)
- Pbx1 (pre B cell leukemia homeobox 1)
- Pdpk1 (3-phosphoinositide dependent protein kinase 1)
- Pes1 (pescadillo ribosomal biogenesis factor 1)
- Picalm (phosphatidylinositol binding clathrin assembly protein)
- Pitx2 (paired-like homeodomain transcription factor 2)
- Pknox1 (Pbx/knotted 1 homeobox)
- Plpp3 (phospholipid phosphatase 3)
- Pmm2 (phosphomannomutase 2)
- Pnpla6 (patatin-like phospholipase domain containing 6)
- Porcn (porcupine O-acyltransferase)
- Ppm1b (protein phosphatase 1B, magnesium dependent, beta isoform)
- Ppp2ca (protein phosphatase 2 (formerly 2A), catalytic subunit, alpha isoform)
- Prkar1a (protein kinase, cAMP dependent regulatory, type I, alpha)
- Pten (phosphatase and tensin homolog)
- Ptk2 (PTK2 protein tyrosine kinase 2)
- Rad54l2 (RAD54 like 2 (S. cerevisiae))
- Rasa1 (RAS p21 protein activator 1)
- Rdh10 (retinol dehydrogenase 10 (all-trans))
- Rere (arginine glutamic acid dipeptide (RE) repeats)
- Rev3l (REV3 like, DNA directed polymerase zeta catalytic subunit)
- S100a8 (S100 calcium binding protein A8 (calgranulin A))
- Sall4 (spalt like transcription factor 4)
- Sbds (SBDS ribosome maturation factor)
- Scarb1 (scavenger receptor class B, member 1)
- Sco2 (SCO2 cytochrome c oxidase assembly protein)
- Serpinh1 (serine (or cysteine) peptidase inhibitor, clade H, member 1)
- Slc31a1 (solute carrier family 31, member 1)
- Smad2 (SMAD family member 2)
- Smad4 (SMAD family member 4)
- Smad5 (SMAD family member 5)
- Smarcc1 (SWI/SNF related BAF chromatin remodeling complex subunit C1)
- Smn1 (survival motor neuron 1)
- Sp1 (trans-acting transcription factor 1)
- Syf2 (SYF2 homolog, RNA splicing factor (S. cerevisiae))
- Taf10 (TATA-box binding protein associated factor 10)
- Tenm4 (teneurin transmembrane protein 4)
- Tfap2c (transcription factor AP-2, gamma)
- Thbd (thrombomodulin)
- Tjp1 (tight junction protein 1)
- Tln1 (talin 1)
- Tlx2 (T cell leukemia, homeobox 2)
- Tmod1 (tropomodulin 1)
- Tnnt2 (troponin T2, cardiac)
- Traip (TRAF-interacting protein)
- Trrap (transformation/transcription domain-associated protein)
- Ttbk2 (tau tubulin kinase 2)
- Txnrd1 (thioredoxin reductase 1)
- Uba3 (ubiquitin-like modifier activating enzyme 3)
- Ubr2 (ubiquitin protein ligase E3 component n-recognin 2)
- Vangl2 (VANGL planar cell polarity 2)
- Vps26a (VPS26 retromer complex component A)
- Wasf2 (WASP family, member 2)
- Wnt5a (WNT family member 5A)
- Wt1 (WT1 transcription factor)
- Rad51 (RAD51 recombinase)
- Yap1 (yes-associated protein 1)
- Zbtb17 (zinc finger and BTB domain containing 17)
- Zfr (zinc finger RNA binding protein)
- Zic3 (zinc finger protein of the cerebellum 3)
